Set: Hyperlysinemia
Species: Homo sapiens
Database: Enrichr library Rare Diseases AutoRIF Gene Lists
Set type: genes associated with a disease
Resource: https://amp.pharm.mssm.edu/geneshot/

Genes (9):
- AASS (aminoadipate-semialdehyde synthase)
- ALDH7A1 (aldehyde dehydrogenase 7 family member A1)
- BOK (BCL2 family apoptosis regulator BOK)
- FH (fumarate hydratase)
- G6PD (glucose-6-phosphate dehydrogenase)
- NADK2 (NAD kinase 2, mitochondrial)
- OTC (ornithine transcarbamylase)
- PTPRZ1 (protein tyrosine phosphatase receptor type Z1)
- SLC7A7 (solute carrier family 7 member 7)
